GO term: ABC-type xenobiotic transporter activity
Species: Nakaseomyces glabratus CBS 138
Database: Gene Ontology annotations
Description: Catalysis of the reaction: ATP + H2O + xenobiotic(in) = ADP + phosphate + xenobiotic(out).
Identifier: GO:0008559
Synonyms: ATP-dependent xenobiotic transmembrane transporter activity; xenobiotic transmembrane transporting ATPase activity
Parent terms: is a xenobiotic transmembrane transporter activity; is a ABC-type transporter activity
Aspect: molecular function
Evidence codes: IDA direct assay; IGI genetic interaction; ISA sequence alignment

Genes annotated directly (3):
- SNQ2 (pleiotropic drug resistance family ABC transporter): enables, IGI with SGD:S000002418 PMID:18312269; ISA PMID:18312269
- PDH1 (putative 2-methylcitrate dehydratase): enables, IDA PMID:12244114; IGI with SGD:S000005679 PMID:12557277; ISA PMID:9661006
- CDR1 (pleiotropic drug resistance family ABC transporter): enables, IDA PMID:12244114
